Disease: Congenital atresia of pulmonary artery
Species: Homo sapiens
Database: DisGeNET, all sources
UMLS: C0265908
Class: Congenital Abnormality

Score 0.1 to 0.3 (15):
GDF1 DVL3 RBPJ NOTCH1 FADD TMEM94 DLL4 CHD7 ARHGAP31 DOCK6 STRA6 CRELD1 MMP21 PKD1L1 EOGT

Score below 0.1, mostly text-mined (4):
- FN1 (fibronectin 1)
- GATA4 (GATA binding protein 4)
- ISL1 (ISL LIM homeobox 1)
- CHDH (choline dehydrogenase)
